Organism: Homo sapiens
Source: Probes & Drugs

Targets (30):
- PMP22 (peripheral myelin protein 22): biochemical pActivity 4.87
- TP53 (tumor protein p53): biochemical pActivity 5.45
- NFKB1 (nuclear factor kappa B subunit 1): biochemical pActivity 5.5
- HPGD (15-hydroxyprostaglandin dehydrogenase): biochemical pActivity 4.95
- ALDH1A1 (aldehyde dehydrogenase 1 family member A1): biochemical pActivity 6.45
- HSD17B10 (hydroxysteroid 17-beta dehydrogenase 10): biochemical pActivity 4.6
- MTOR (mechanistic target of rapamycin kinase): cellular pActivity 4.63
- THPO (thrombopoietin): biochemical pActivity 5.6
- MAPK1 (mitogen-activated protein kinase 1): biochemical pActivity 4.4
- MEN1 (menin 1): biochemical pActivity 4.7
- CYP2C19 (cytochrome P450 family 2 subfamily C member 19): biochemical pActivity 5.3
- HIF1A (hypoxia inducible factor 1 subunit alpha): biochemical pActivity 4.6
- CTSG (cathepsin G): biochemical pActivity 4.62
- ALBC: inhibitor; covalent
- CASP3 (caspase 3): inhibitor; covalent
- LEF: biochemical pActivity 4.8
- CYP3A4 (cytochrome P450 family 3 subfamily A member 4): biochemical pActivity 5.9
- NFO: biochemical pActivity 4.35
- CMA1 (chymase 1): biochemical pActivity 6.4
- ATG4B (autophagy related 4B cysteine peptidase): biochemical pActivity 5.84
- CYP1A2 (cytochrome P450 family 1 subfamily A member 2): biochemical pActivity 5.5
- BLM (BLM RecQ like helicase): biochemical pActivity 4.8
- CYP2C9 (cytochrome P450 family 2 subfamily C member 9): biochemical pActivity 4.9
- NPSR1 (neuropeptide S receptor 1): biochemical pActivity 4.6
- THRB (thyroid hormone receptor beta): biochemical pActivity 4.5
- ATM (ATM serine/threonine kinase): biochemical pActivity 4.95
- GMNN (geminin DNA replication inhibitor): biochemical pActivity 5.55
- CYP2D6 (cytochrome P450 family 2 subfamily D member 6 (gene/pseudogene)): biochemical pActivity 4.4
- KMT2A (lysine methyltransferase 2A): biochemical pActivity 4.7
- LMNA (lamin A/C): biochemical pActivity 5.58

Compound: ZPCK
